abnormal genital system morphology
Homo sapiens, Harmonizome dataset HPO Gene-Disease Associations

A structural or developmental anomaly of any of the tissues involved in the genital system. (Human Phenotype Ontology, HP_0012243)

Link: http://compbio.charite.de/hpoweb/showterm?id=HP:0012243
Set type: phenotype
Association: gene-phenotype associations by mapping disease genes to disease phenotypes
Measurement: association by data aggregation

Genes (739):
NF1, CRPPA, IMPDH1, PRPF4, LAMB2, B3GNT1, SLX4, BMPR1B, BDNF, NHP2, DMRT1, GPC4, PDE6G, TMEM216, SLC34A2, GRIP1, ITGB3, HRAS, DLL3, SPRY4, RAB3GAP2, MTM1, KISS1R, GPC6, GATA6,
RAPSN, PSAT1, FLRT3, RIT1, GPC3, NELFA, AMH, FANCL, STAC3, BSCL2, PPP1R3A, CILK1, FMR1, BUB3, CLEC7A, PITX2, ZDHHC9, SLC26A2, RARB, PLAU, CTDP1, PDGFRL, PEX6, LARGE1, PEX16,
TSC1, SDCCAG8, TERC, TAC3, ELN, INPP5E, CHL1, OCRL, THOC6, SAG, SMOC1, NSUN2, SEMA3A, ZNF513, PSMC3IP, HYLS1, FH, FGFR1, EHMT1, UBE3B, FAM161A, FAM111A, UFD1, NOBOX, PTPN12,
MED12, ZBTB16, FREM2, LRP2, BRAF, FGFR3, FANCM, BBS1, A2ML1, ITGA2B, LFNG, FLNA, POMT1, PEX2, HUWE1, GSC, DHODH, IMPG2, DOK7, EYS, PLIN1, DCAF17, POLG, NOP10, SRD5A2,
POLD1, SERPINE1, PTPN11, FOS, LZTFL1, NBN, GP1BA, VAMP7, GNAS, KDM6A, FTO, FNBP4, H19, STS, RLBP1, TNXB, KLLN, EFNB1, ACTA2, AP1S2, MSH6, PRPF3, CHST14, F2, DKC1,
CUL4B, TRAF3IP2, FGD1, FGF17, SMC1A, EPCAM, PEX10, EZH2, GHR, PRDM16, BBS2, IRX5, NKX2-5, LRAT, CARD9, ANTXR1, FLCN, CLMP, SMAD4, NSDHL, BRIP1, CTCF, HOXA13, HIRA, BRCA1,
BMP15, IL17F, RXYLT1, WDR35, GUCA1B, STAT4, AXIN1, GUCY1A1, MESP2, ERCC8, FGFR2, HGD, IFT27, SETD5, MSH2, TRMT10A, ABCD3, TMEM67, PDE6D, F5, GATA4, PEX26, MAK, PRLR, FANCD2,
RNF216, TMEM70, LHX1, RP1, ZFPM2, CPLANE1, BBS12, AKT2, USB1, PTDSS1, FLNB, SMAD3, LMNB1, HBA2, WT1, FGA, GLI2, TBX2, PDE6A, INSR, MERTK, CNTN4, ATPAF2, TCTN3, SHOC2,
RXFP2, RAB18, WDPCP, PTCH1, C2CD3, SOX2, EPG5, SEPTIN12, SMARCA4, EIF2B2, COL7A1, GP6, HES7, AIRE, SLC7A14, COX7B, TGFBR2, PRTN3, RPGR, WRAP53, ZEB2, WNT4, NFIX, UNG, DMRT2,
PEX13, PHF6, POMK, KLHL10, TOPORS, WWOX, CHRND, SIX6, VANGL1, CRB1, HEXB, DNAJC19, SUFU, EP300, ALX4, TBL2, FGF8, TPM2, COLEC11, ACTB, TSC2, PTPRJ, GJB6, HHAT, DYNC2I2,
DPY19L2, FSHR, PDE4D, CDT1, CTNNB1, FBXL4, MAP3K1, PRRX1, RPL35A, CCDC8, LETM1, CA4, NALCN, CDC6, GDF1, NAA10, RAB3GAP1, RPGRIP1L, GK, MSX1, GFI1B, TMCO1, PRPF8, NRL, SMC3,
TULP1, ARNT2, GALT, UBR1, TMEM231, MAD1L1, PRCD, FANCB, PAX6, CD96, PRPF6, MYH9, H6PD, NSD1, ESR1, SALL1, CHRNA1, NEK1, DCX, GNRHR, HDAC8, LARS2, PTEN, EMG1, NIN,
ATR, IDH3B, TBX15, IL12RB2, IGHV4-34, UQCC2, WNT10A, NECTIN1, CDHR1, TBCE, B9D2, RAB40AL, SNX3, ZIC3, ARL2BP, CLPP, PTH1R, NIPBL, CDH1, UBE2A, LHX4, CXCR4, FANCA, PIK3CA, ORC6,
NSD2, FANCG, RPS6KA3, CLP1, SHH, SLC19A2, RTEL1, SDHC, IRF6, NR3C1, MBTPS2, LIMK1, CREBBP, FANCF, ARVCF, DYNC2I1, GP9, UPB1, FUZ, NEK2, PDE6B, CDKN1C, PEX11B, IGF2, FEZF1,
KIFBP, CEP290, STRA6, PMS2, ERCC4, PHF8, AMHR2, HLA-B, OTX2, FIG4, BAZ1B, KCNQ1OT1, ALOX12B, TRIM32, ROR2, CHD7, MECP2, CERKL, GJB4, SRCAP, PEX14, PLEC, DHH, TSPYL1, BBS5,
POMT2, HCCS, WAS, ARMC5, PTCH2, TBX6, ZBTB20, POMGNT2, TTC8, COL3A1, BRCA2, KCNAB2, FLT4, CBX2, AGA, MEGF8, TCF4, RAF1, CCDC22, CUL7, RBP3, RAD21, TACR3, KDM5C, HFM1,
SDHB, KLF6, MEFV, HFE, NR2E3, GABRD, PEX3, BRWD3, MKKS, BBS9, COL4A1, KMT2D, G6PC3, ARID1A, IDH1, PRPF31, KANSL1, FGB, UBA1, PROKR2, RAD54B, POMGNT1, IDH2, WNT5A, HLA-DPB1,
BMP4, FGG, CHRM3, PRPH2, EIF2B1, PROM1, IL17RD, CYP11B1, OPHN1, POLR1C, HNF1B, B9D1, SOX11, BBS4, FOXL2, CTLA4, RBM8A, KLHL7, RPE65, CEP41, AGGF1, YWHAE, ACTG2, COMT, HARS2,
DUSP6, HSD17B3, RDH12, MAP2K1, CYP21A2, TBX22, BTK, KIZ, PCNT, PEX1, TFAP2A, PTPN22, LRRFIP2, WNT7A, PLG, WFS1, CC2D2A, KIF7, CYB5A, SF3B4, SMARCB1, DHCR24, EIF2B3, CCNQ, ARX,
PAX3, PRKN, WRN, RIPK4, B4GALT7, TGFBR1, SKI, ORC4, DPAGT1, RP2, KIT, DHDDS, PEX19, TNFRSF1A, RIN2, NR5A1, HBA1, CLIP2, HPSE2, CNGB1, F10, TWIST1, TALDO1, MAMLD1, SSTR5,
CHRNG, BBIP1, EIF2B5, PHGDH, FAT4, PAX2, SNRNP200, AKR1C2, MSR1, SOX10, GBE1, SC5D, IL10, DCC, EVC2, POLR1D, IFT80, USH2A, HNF1A, PMS1, ALMS1, STT3B, BCOR, NSMF, EPHX1,
HBB, WIPF1, ANTXR2, AXIN2, GATA3, SEMA4A, MID1, SOX9, TLR4, MYH3, SATB2, STAT1, LIG4, ANKRD11, MBD5, RPGRIP1, PRKAR1A, BLM, POLA1, BBS10, CLRN1, GJA5, PAPSS2, HSD17B4, TBX4,
MKS1, POR, GLI3, GTF2I, BAX, VWF, WNT3, FREM1, CNGA1, TUB, APC, HMGA2, ZMPSTE24, KAT6B, NDP, ARL6, FANCI, DYNC2H1, TWNK, MNX1, FSCN2, NEXMIF, ABCD1, RAB23, ERCC2,
TINF2, DCLRE1C, HS6ST1, ATIC, B3GALNT2, MAGEL2, GDF6, RBBP8, VHL, SEC23A, RHO, SMARCA2, LHB, EIF2B4, NDN, WDR11, ERCC6, POF1B, BMPR1A, CHUK, PIEZO2, FSHB, HSPG2, DHCR7, MIPOL1,
HSD3B2, SMARCE1, NOTCH2, CTC1, VPS13B, FERMT1, CCBE1, GJB3, STAG3, GP1BB, FKTN, JAM3, CRX, PAFAH1B1, ARID1B, AGPAT2, CYP19A1, DIAPH2, CRBN, MCC, SPATA7, MCFD2, TERT, ANK1, SNRPN,
ITGA8, B3GALT6, DMPK, KRAS, GTF2IRD1, SOX18, NR0B1, RECQL4, TTR, HOXD13, WASHC5, ANOS1, ROM1, NBEAL2, F7, PORCN, RNASEL, DIS3L2, CFAP418, TBX1, EVC, RP9, ESCO2, NRAS, MAP2K2,
LHCGR, TBX3, CITED2, PEX5, TP63, LRIG2, HPRT1, ATM, FBN1, EWSR1, GJB2, SOX3, TBC1D20, CYP17A1, RET, JAG1, FIGLA, ECE1, ABCA4, GATA5, FKRP, SDHD, NPHP1, SLC39A4, MLH3,
SMS, BUB1B, AKT1, STK11, PYCR1, RAD51C, ABCD4, TCOF1, BUB1, SALL4, PROK2, ZSWIM6, B3GLCT, RNU4ATAC, DSP, OBSL1, SRY, AARS2, FANCC, ORC1, FANCE, TP53, DCHS1, PPARG, PEX12,
SEMA3E, IL10RB, IL23R, FOXC1, IL17RA, UPF3B, BBS7, FRAS1, PALB2, STAR, RGR, INSL3, OFD1, LMNA, NOD2, BEST1, HESX1, SOS1, SLC35D1, FGF20, RFC2, FGF10, TCTN2, AR, C4A,
CLIC2, CEP57, RBM10, PCSK1, PMM2, ATRX, PCARE, CYP11A1, POC1A, CAV1, MLH1, SETBP1, PQBP1, AIP
